# Activation of the AP-1 family of transcription factors

Organism: Rattus norvegicus
Source: Reactome, Enrichment Map gene sets
Note: members projected from human orthologs

Genes (10):
Mapk8, Mapk11, Mapk1, Mapk14, Atf2, Mapk10, Fos, Mapk9, Mapk3, Jun

Identifier: 10184611
